Organism: Mus musculus
Source: miEAA, NPInter mature

microRNAs (3):
mmu-miR-124-3p, mmu-miR-1943-5p, mmu-miR-767

microRNA set: Lrch4
